positive regulation of cell growth
Caenorhabditis elegans, Gene Ontology annotations

Any process that activates or increases the frequency, rate, extent or direction of cell growth.

Identifier: GO:0030307
Synonyms: up regulation of cell growth; up-regulation of cell growth; upregulation of cell growth
Parent terms: is a regulation of cell growth; is a positive regulation of growth; is a positive regulation of cellular process
Regulates: positively regulates cell growth
Child terms with annotated genes: positive regulation of axon extension (13); positive regulation of sprouting of injured axon (9); positive regulation of dendrite extension (2)
Aspect: biological process
Evidence codes: IGI genetic interaction; IMP mutant phenotype; ISS sequence or structural similarity

Genes annotated directly (5):
- der-2 (Derlin-2): involved in, ISS
- mel-26 (Protein maternal effect lethal 26;Protein roadkill): involved in, ISS
- sma-2 (Dwarfin sma-2;MH2 domain-containing protein): involved in, IGI with sma-5 (occurs in intestine; occurs in hypodermis) PMID:17535251; IMP (occurs in intestine; occurs in hypodermis) PMID:17535251
- sma-4 (Dwarfin sma-4;MH2 domain-containing protein): involved in, IGI with sma-5 (occurs in intestine; occurs in hypodermis) PMID:17535251; IMP (occurs in intestine; occurs in hypodermis) PMID:17535251
- sma-5 (Mitogen-activated protein kinase sma-5;Protein kinase domain-containing protein): involved in, IGI with sma-4, sma-2 (occurs in intestine; occurs in hypodermis) PMID:17535251; IMP (occurs in intestine; occurs in hypodermis) PMID:17535251

Further genes annotated to more specific terms (15):
cebp-1, dlk-1, ets-4, grdn-1, ima-3, kpc-1, mak-2, mek-1, mkk-4, mlk-1, pmk-3, rig-6, unc-5, unc-53, zag-1
